# Methazolamide

Organism: Homo sapiens
Source: Enrichr library MAGMA Drugs and Diseases
Set type: genes mapped to variants associated with a trait
Resource: https://github.com/nybell/drugsets/tree/main/DATA/GENESETS

Genes (10):
- CA1 (carbonic anhydrase 1)
- CA12 (carbonic anhydrase 12)
- CA14 (carbonic anhydrase 14)
- CA2 (carbonic anhydrase 2)
- CA4 (carbonic anhydrase 4)
- CA7 (carbonic anhydrase 7)
- EHMT2 (euchromatic histone lysine methyltransferase 2)
- HLA-B (major histocompatibility complex, class I, B)
- HLA-C (major histocompatibility complex, class I, C)
- INSR (insulin receptor)
